Non-coding RNA: small RNA: argonaute
Caenorhabditis elegans, WormCat

Genes (22):
- alg-5 (Protein argonaute-2)
- wago-10 (PAZ domain-containing protein)
- csr-1 (Piwi domain-containing protein)
- alg-2 (Protein argonaute-1)
- prg-1 (Piwi-like protein 1)
- wago-4 (Argonaute protein wago-4)
- dcr-1 (Death-promoting deoxyribonuclease)
- ppw-1 (Piwi domain-containing protein)
- wago-11 (pseudo)
- vsra-1 (Piwi domain-containing protein)
- rde-1 (Piwi domain-containing protein)
- alg-3 (Argonaute (plant)-Like Gene)
- ppw-2 (Piwi domain-containing protein)
- sago-2 (Piwi domain-containing protein)
- sago-1 (Piwi-like protein)
- alg-1 (Protein argonaute-1)
- alg-4 (Putative protein tag-76)
- wago-5 (Piwi-like protein)
- nrde-3 (Nuclear RNAi defective-3 protein)
- hrde-1 (Argonaute protein hrde-1)
- wago-1 (Argonaute protein wago-1)
- ergo-1 (Piwi domain-containing protein;Piwi-like protein ergo-1)
